# ptch1

Organism: Homo sapiens
Source: Harmonizome dataset GeneRIF Biological Term Annotations
Set type: biological term
Association: gene-biological term associations from literature-supported statements describing functions of genes
Measurement: association by literature curation

patched 1. This gene encodes a member of the patched gene family. The encoded protein is the receptor for sonic hedgehog, a secreted molecule implicated in the formation of embryonic structures and in tumorigenesis, as well as the desert hedgehog and indian hedgehog proteins. This gene functions as a tumor suppressor. Mutations of this gene have been associated with basal cell nevus syndrome, esophageal squamous cell carcinoma, trichoepitheliomas, transitional cell carcinomas of the bladder, as well as holoprosencephaly. Alternative splicing results in multiple transcript variants encoding different isoforms. Additional splice variants have been described, but their full length sequences and biological validity cannot be determined currently. [provided by RefSeq, Jul 2008] (NCBI Entrez Gene Database, 5727)

Genes (25):
- CCNB1 (cyclin B1)
- FANCC (FA complementation group C)
- CDKN2B (cyclin dependent kinase inhibitor 2B)
- KMT2D (lysine methyltransferase 2D)
- JUP (junction plakoglobin)
- CCND2 (cyclin D2)
- COL17A1 (collagen type XVII alpha 1 chain)
- SUFU (SUFU negative regulator of hedgehog signaling)
- SHH (sonic hedgehog signaling molecule)
- XPA (XPA, DNA damage recognition and repair factor)
- ITCH (itchy E3 ubiquitin protein ligase)
- MIR10B (microRNA 10b)
- PHF2 (PHD finger protein 2)
- GLI2 (GLI family zinc finger 2)
- KMT2C (lysine methyltransferase 2C)
- SMO (smoothened, frizzled class receptor)
- NOS2 (nitric oxide synthase 2)
- PTCH1 (patched 1)
- MIR212 (microRNA 212)
- CDON (cell adhesion associated, oncogene regulated)
- PTCHD4 (patched domain containing 4)
- APP (amyloid beta precursor protein)
- TP53 (tumor protein p53)
- HHIP (hedgehog interacting protein)
- GLI1 (GLI family zinc finger 1)
